# cartilage condensation

Organism: Danio rerio
Source: ZFIN single-gene phenotypes, by affected structure or process
Aspect: biological process

The condensation of mesenchymal cells that have been committed to differentiate into chondrocytes.

Genes whose perturbation gives this phenotype (2):
- inka1a (inka box actin regulator 1a): (disrupted) ba2Tg + MO1-inka1a ZDB-PUB-070303-29
- loxl3b (lysyl oxidase like 3b): (decreased occurrence) WT + MO1-loxl3b + MO4-tp53 ZDB-PUB-110124-1

Identifier: GO:0001502
Parent terms: is a cell aggregation; part of skeletal system morphogenesis; part of cartilage development
